# Abnormal Heart Tube Morphology MP:0000270

Organism: Mus musculus
Source: Enrichr library MGI Mammalian Phenotype Level 4 2024
Set type: genes associated with a phenotype
Resource: http://www.informatics.jax.org/

Genes (31):
Cxadr, T, Rdh10, Prkci, Gng5, Aldh1a2, Apela, Smad2, Fgfr1, Gata3, Gata4, Wdr35, Furin, Nkx2-5, Tbx20, Hif1a, Mesp1, Hira, Myl7, Fgf8, Slc8a1, Csnk2a1, Grk2, Ptprb, Cdh2,
Nr2f2, Ctbp2, Tmod1, Smad5, Tbx5, Ovol2
